GO term: 'de novo' CTP biosynthetic process
Species: Xenopus laevis
Database: Gene Ontology annotations
Description: The chemical reactions and pathways resulting in the formation of cytidine 5'-triphosphate (CTP) from simpler components.
Identifier: GO:0044210
Synonyms: 'de novo' cytidine 5'-triphosphate biosynthetic process
Parent terms: is a CTP biosynthetic process
Aspect: biological process
Evidence codes: IEA electronic annotation

Genes annotated directly (3):
- ctps1.S (CTP synthase 1 S homeolog): acts upstream of or within, IEA
- ctps1.L (CTP synthase 1 L homeolog): acts upstream of or within, IEA
- ctps2.L (CTP synthase 2 L homeolog): acts upstream of or within, IEA
